Cystolithiasis MP:0011625
Mus musculus, Enrichr library MGI Mammalian Phenotype Level 4 2024

Set type: genes associated with a phenotype
Resource: http://www.informatics.jax.org/

Genes (16):
Plppr5, Caskin1, Proser2, Chrna3, Mocs2, Atp6v0a4, Dennd2c, HLA-A, Uox, Meis3, Aprt, Cwc22, Afdn, Arih2, Slc3a1, Ahr
